Organism: Mus musculus
Source: MSigDB 2026.2.Mm, GO biological process

Members (13):
Abcc9, Crhbp, Dlg2, Dlg4, Hnrnpa1, Kcnj10, Mecp2, Mylk, Nek7, Nptx1, Slc12a2, Sod1, Stk39

Set: GOBP_CELLULAR_RESPONSE_TO_POTASSIUM_ION
cellular response to potassium ion
Exact source: GO:0035865
